Organism: Homo sapiens
Source: ChEA3 tissue library, retina
Content: genes co-expressed with the factor in samples of this tissue

Co-expressed genes (300):
ITPR3, EPHA2, ESYT1, PFN1, BATF3, DIAPH1, PRKAG2, ANKRD11, PLP2, SNX9, GSPT1, TRIM25, UBASH3B, MARS1, GARS1, STK4, C1QL4, ELK1, FLII, SHC1, APOBEC3B, CHST7, MYEOV, VASP, ASAP1,
YARS1, TRIM7, MYO1C, CPNE1, RHEBL1, HELZ2, SH2D5, TARS1, UTP4, RP11-33O4.2, IGF2R, CBS, ABTB2, ERRFI1, ULBP3, GCN1, LIF, GART, MTHFD1L, RANGAP1, TICAM1, MICAL2, SLC23A3, SLC35F2, TNNT1,
SLC4A11, DLG5, NAP1L4P1, ECE1, EIF3I, CDC42SE1, CHMP4C, KRT18, MEAK7, BCAR3, ZC3H18, BAIAP2L1, CDC25B, SNX7, EBI3, PIK3CD, SATB2, SLC25A43, ZFP64, FKBP1A, DNAAF3, PPP1R18, ARHGAP29, CLIC1, PGAM1P7,
VDR, ZNF598, ITGA3, SNAI3, FBLIM1, PLCB3, AK2, RPS6KA1, GPR39, ZNFX1, ARHGEF28, EIF5A, TFE3, CPNE2, TEP1, NFKB2, EIF2S2, ANO6, SLC25A37, SERPINB8, PDGFB, RIGI, KIRREL1, TTPAL, CAP1,
RAB29, KPNB1, TMEM54, RPL12P14, GPRC5D, MAFG, LAMB3, STK10, GNA12, SLC1A5, MICB, ADORA2B, RGL3, SMURF2, ATIC, GNL3L, PIP5KL1, TRIP10, FRMD8, FLNB, SMURF1, DNAJB6, RPL18AP7, PCBP2P1, VARS1,
NDE1, RAPH1, DUXAP8, MICAL3, RP11-314N13.10, COTL1, CMTM1, DSG2, OSMR, AREG, SIPA1L3, SACK1G, ARMC7, RP13-39P12.2, DPP9, ADGRG6, SBNO2, ITGB1P1, PEDS1-UBE2V1, ARF6, CHRAC1, TNFRSF10A, LRP5L, GALNS, POFUT1,
S100A6, MTHFD1, VRK2, TPX2, DGKZ, VPS4B, MVD, TRIM14, CSNK2A1, DDX27, WASHC5, ELL, ABC13-47488600E17.1, GMIP, M6PR, SH2B3, ADM2, PISD, PCK2, BTF3P6, SLC39A14, KPNA6, PAQR7, ISM1, SDC4,
SRGAP2D, TWF2, SLC16A13, EPG5, STX11, TCF3, NECAP2, MED10, JPT2, PPP1R15A, RELB, WASF2, FMNL3, MGLL, ARHGAP27, KHSRP, BLZF2P, SAE1, SPR, MLXIP, GCSAM, NSUN2, NIP7, ZC3H12A, RP11-467L13.5,
TMEM63A, RAET1K, ZDHHC7, RP11-45M22.4, HNF4G, PPM1F, HROB, VANGL1, PA2G4, ACO1, STARD4, RCC1, ADAT1, RBP5, TMPRSS9, ETS1, CKLF, MT2A, AARS1, ATXN2L, TBC1D20, KLHDC4, WDR4, PAX8, OAS3,
ATG101, TYK2, C11orf91, AHNAK, UBE2Z, CHMP1A, RBCK1, TAP2, LASP1, MAVS, TOR1B, IFITM9P, SLC9A5, UGCG, RAB22A, IRAK2, RGS19, ETV4, PABPC1, ARHGEF35, TXLNA, HDAC7, IQGAP1, PLEKHM2, RFWD3,
SYNJ2, SQOR, LRRC59, PIEZO1, MYBL2, ULBP2, SARS1, MYO19, ARHGEF5, CAPZB, GANAB, RRAS2, IER3, WNT7B, RBMS2, RTEL1, CAPZA1, ATP8B2, MSANTD3, PLAU, RAI14, LRRFIP1, CCNE1, MPZL1, PLEK2,
KLF6, TPD52L2, TMED6, AC023283.1, CC2D1B, SESN2, SHMT1, CTNNA1, AXIN1, ULBP1, TEAD4, DHX37, DFFA, AIFM2, YWHAB, CD37, MYBBP1A, SPRED2, ASLP1, SLC22A13, SECTM1, LMNB2, PLIN3, DRC10, FLCN

Transcription factor: SP6 (Sp6 transcription factor)
